MG(0:0/22:1(13Z)/0:0)
Homo sapiens, Harmonizome dataset HMDB Metabolites of Enzymes

Link: http://www.hmdb.ca/metabolites/HMDB11552
Set type: metabolite
Association: protein-metabolite associations by manual literature curation
Measurement: association by literature curation

Genes (8):
ACP6, ENPP6, MOGAT1, AGK, MGLL, MOGAT3, LIPE, MOGAT2
